Cell type: Plasma Cell, spleen
Species: Homo sapiens
Database: Human Reference Atlas ASCT+B tables
Located in: Splenic Cord; Superficial Zone
Organ: spleen
References: O’Malley, Dennis P., Tracy I. George, Attilio Orazi, and Susan L. Abbondanzo. 2009. Benign and Reactive Conditions of Lymph Node and Spleen. American Registry of Pathology. https://doi.org/10.55418/9781933477060.; https://doi.org/10.55418/9781933477060.; https://doi.org/10.1002/eji.200425442; https://doi.org/10.1186/s13059-019-1906-x

Gene markers (5):
IGHG1+, IGHM+, JCHAIN+, SDC1+, XBP1+

Protein markers (9):
CD11a+, CD138+, CD20-, CD27+, CD38++, CD79a+, CXCR4+, IgM+, IRF4+
